# IgG receptor activity

Organism: Mus musculus
Source: Gene Ontology annotations
Aspect: molecular function
Evidence codes: IBA biological aspect of ancestor; IDA direct assay; IEA electronic annotation; IMP mutant phenotype

Combining with an immunoglobulin of an IgG isotype via the Fc region, and transmitting the signal from one side of the membrane to the other to initiate a change in cell activity.

Genes annotated directly (4):
- Fcgr1 (Fc receptor, IgG, high affinity I): enables, IMP PMID:11911823; IMP PMID:11911824; IMP PMID:9551950; IBA; 1 more
- Fcgr2b (Fc receptor, IgG, low affinity IIb): enables, IBA
- Fcgr3 (Fc receptor, IgG, low affinity III): enables, IDA PMID:17558411; IMP PMID:9743367; IMP PMID:9834201; IBA
- Fcgr4 (Fc receptor, IgG, low affinity IV): enables, IDA PMID:16039578; IDA PMID:17558411; IBA

Identifier: GO:0019770
Parent terms: is a immunoglobulin receptor activity
Child terms with annotated genes: high-affinity IgG receptor activity (1); low-affinity IgG receptor activity (2)
